# snRNP binding

Organism: Sus scrofa
Source: Gene Ontology annotations
Aspect: molecular function
Evidence codes: IBA biological aspect of ancestor; IEA electronic annotation

Binding to a small nuclear ribonucleoprotein particle.

Genes annotated directly (4):
- PRPF31 (pre-mRNA processing factor 31): enables, IEA
- LOC100624586 (small nuclear ribonucleoprotein-associated protein B): enables, IBA
- SNRPN (small nuclear ribonucleoprotein polypeptide N): enables, IBA
- A0A287BAW7: enables, IBA

Further genes annotated to more specific terms (3):
RBM23, RBM39, STRAP

Identifier: GO:0070990
Parent terms: is a ribonucleoprotein complex binding
Child terms with annotated genes: U1 snRNP binding (2); U2 snRNP binding (1)
